# early-onset dystonia and/or spastic paraplegia

Organism: Mus musculus
Source: Alliance of Genome Resources disease annotations
Evidence codes: IEA electronic annotation

A dystonia characterized by variable onset of dystonia, spasticity, or both that has material basis in heterozygous mutation in the ATP5MC3 gene on chromosome 2q31.1.

Associated genes (3):
- Atp5mc1 (ATP synthase membrane subunit c locus 1): implicated via orthology, IEA based on ATPsynC (Dme)
- Atp5mc2 (ATP synthase membrane subunit c locus 2): implicated via orthology, IEA based on ATPsynC (Dme)
- Atp5mc3 (ATP synthase membrane subunit c locus 3): implicated via orthology, IEA based on ATP5MC3 (Hsa), ATPsynC (Dme)

Identifier: DOID:0070445
Synonyms: ATP5G3-ASSOCIATED DISORDER; DYTSPG
Parent terms: is a autosomal dominant disease; is a hereditary spastic paraplegia; is a dystonia
